# Frank-Ter Haar syndrome

Organism: Homo sapiens
Source: Alliance of Genome Resources disease annotations
Evidence codes: IAGP association of genotype and phenotype; IEA electronic annotation

An otopalatodigital syndrome spectrum disorder characterized by megalocornea, multiple skeletal anomalies, characteristic facial dysmorphism (wide fontanels, prominent forehead, hypertelorism, prominent eyes, full cheeks, and micrognathia) and developmental delay that has material basis in homozygous or compound heterozygous mutation in the SH3PXD2B gene on chromosome 5q35.1.

Associated genes (1):
- SH3PXD2B (SH3 and PX domains 2B): implicated via orthology, IEA based on Sh3pxd2b (Mmu), sh3pxd2b (Dre) | implicated, IAGP

Identifier: DOID:0111789
Synonyms: BORRONE DERMATOCARDIOSKELETAL SYNDROME; Borrone Di Rocco Crovato Syndrome; FTHS; megalocornea, multiple skeletal anomalies, and developmental delay; Melnick-Needles syndrome, autosomal recessive; SH3PXD2B-RELATED CONDITION
Parent terms: is a autosomal recessive disease; is a otopalatodigital syndrome spectrum disorder; is a congenital heart disease; is a syndrome; is a skin disease; is a arthropathy; is a Developmental Disabilities; is a mitral valve prolapse
